Organism: Arabidopsis thaliana
Source: Gene Ontology annotations
Aspect: molecular function
Evidence codes: IDA direct assay; IEA electronic annotation

Genes annotated directly (1):
- FKGP (L-fucokinase/GDP-L-fucose pyrophosphorylase): enables, IDA PMID:18199744; IEA

GO term: fucose-1-phosphate guanylyltransferase activity
Catalysis of the reaction: beta-L-fucose 1-phosphate + GTP + H+ = diphosphate + GDP-beta-L-fucose.
Identifier: GO:0047341
Synonyms: GTP:fucose-1-phosphate guanylyltransferase activity
Parent terms: is a guanylyltransferase activity
